Structure: ganglion mother cell GMC4-2a
Species: Drosophila melanogaster
Database: Alliance of Genome Resources curated wild-type expression
Description: First born ganglion mother cell of neuroblast NB4-2.
Identifier: FBbt:00001438
Synonyms: GMC-1
Parent terms: is a ganglion mother cell; is a ectodermal derivative

Genes expressed here (7):
- eve (even skipped): (embryonic stage 11, immunohistochemistry) PMID:15082547; (embryonic stage 12, immunohistochemistry) PMID:15082547; 2 more
- orb2 (orb2): (embryonic stage 11, immunohistochemistry) PMID:21900268
- pdm2 (POU domain protein 2): (embryonic stage 11, immunohistochemistry) PMID:7758947
- nub (nubbin): (embryonic stage 11, immunohistochemistry) PMID:7758947
- jumu (jumeau): (embryonic stage 11, immunohistochemistry) PMID:10887088
- numb (numb): (embryonic stage 11, immunohistochemistry) PMID:25336614
- run (runt): (embryonic stage 10, immunohistochemistry) PMID:8372355; (embryonic stage 9, immunohistochemistry) PMID:8372355
